AHDC1 (AT-hook DNA binding motif containing 1)
Homo sapiens, ChEA3 tissue library, urinary

Content: genes co-expressed with the factor in samples of this tissue

Co-expressed genes (300):
CIC, GTF2IRD1, ULK1, CELSR2, FAM193B, LDB1, CROCC, ATN1, RFX1, GIGYF1, EPHB3, ANO8, GRIK5, RNF44, ZNF219, MINK1, CRTC1, ZNF467, EFS, EBF4, NAB2, ABCA2, MBD6, DYRK1B, PACS2,
TSPOAP1, SIX5, HOXD4, LRCH4, SPPL2B, PIP5K1C, FBRSL1, ZNF516, PCIF1, MAP2K7, FHIP2B, ELFN1, SSBP4, PAX2, FIZ1, SYNGAP1, PCDHGC3, TSC2, FGD1, PTMS, JUND, MIB2, ERF, AC009336.19, ZNF414,
LTBP4, SPSB3, NISCH, HDAC5, DAB2IP, CCDC88C, SIN3B, PHF2, HOXD9, DTX3, RTL5, RAB11B, NR2F2, SRF, ZNF865, KDM6B, BRD1, ZNF362, ADGRL1, SEMA3F, RHPN1, PHF1, ZBTB7A, MLLT1, CNTFR,
HOXD11, PCBP4, AUTS2, GPR173, TESK1, HOXC10, PTPN23, B4GALNT4, NOTCH1, YJU2B, BICRA, SSBP3, ADAMTS10, LENG8, LRRC4B, WHRN, ARHGAP33, LTBP3, NR2F1, PCED1A, LZTS2, CRABP2, SCX, HIP1R, MATCAP1,
MAPK8IP3, PIANP, PLCG1, HOXC5, NCOR2, ZSCAN18, MLLT6, ANKRD11, ZFPM1, BAHCC1, GABBR1, PRPF40B, DMPK, HOXD10, SH2B1, UNC5B, AKAP8L, ATXN7L2, DLG4, UBALD1, PLEKHG5, PTOV1, ACAP3, CTDSP1, EYA1,
SOX12, ZNF579, HOXB5, NOTCH3, CLASRP, RARA, TNFRSF25, DVL3, SLC4A3, FBN3, FGF17, ARHGEF17, HOXB6, EVL, TMEM259, MYO15B, NLGN2, APBB3, RAB40C, INPPL1, COL9A2, CACNB3, TAF1C, SMARCD3, CHD3,
PLEKHG2, IRF2BPL, SLC22A17, MNMIP1, TBKBP1, PPP1R12C, HOXC6, CACNA1H, INTS15, ZBTB17, UNCX, CUX1, MED25, MTSS2, NPEPL1, RGL2, PKD1, SEMA4C, TNRC18, ZNF692, MXD4, MEIS2, PLXNB1, ZNF316, AKAP17A,
ZMIZ1, DNM1, GDNF, DOT1L, SMO, FAM171A2, USF2, MEX3D, CPAMD8, USP20, SAMD1, ZNF423, HOXA5, CDK10, ZNF827, ATG4B, NCKAP5L, SALL1, IKZF4, WASH2P, NOXA1, CDH24, SHC2, HEXD, RP11-113I24.1,
CSNK1G2, MMP23B, ZMIZ2, FZR1, SPPL3, BMPER, FHIP1B, REC8, RERE, FOXP4, UNK, RXRB, RP13-608F4.5, CEP164, MAMDC4, PRR12, BRD3, REXO1, ROR2, PKDCC, TEAD2, C20orf96, SPTB, DDR1, IER5L,
KIF26B, BOC, CBX8, PHRF1, ZFP36L1, CCDC154, ZSCAN1, SEMA6C, CDK9, PITPNM3, FAM53B, PER1, TMEM94, IP6K2, PLPPR3, MSL1, KCNH2, TOB2, TRABD2B, WDR86, MKNK2, ZDHHC8, RSPO1, BCL7A, NNAT,
RP11-374M1.9, SAMD11, OBSL1, AGER, ARID1A, LPAR2, HOXC4, NFATC4, KDM2B, SKI, BRD4, CHKB, TENM4, TTC28, MN1, HDAC7, RP11-834C11.12, MARK4, DNMT3A, MDK, HOXA3, ARHGAP4, PLD2, AC073055.2, CASZ1,
CAMK2B, KCTD1, SIX2, ZNF618, DUSP8P1, STOX2, BRSK1, HOXD3, TMEM240, ATG16L2, PABPN1, ECEL1, DENND6B, PLEKHG3, SLIT1, TMEM178A, JUN, IZUMO4, CACNB1, LMF2, PLA2G4B, C1QTNF4, IL11RA, KB-1269D1.8, SLC25A29
